Organism: Homo sapiens
Source: GTRD 20.06 (part 4 of 8)
Method: at least one ChIP-seq meta-cluster of the factor in the promoter, -1000 to +100 bp from the transcription start site

Bound genes, continued:
PRH1-PRR4, HECW2, TPM4, KIAA2012, AC110769.1, SPATA17, HNRNPUL1, MCL1, HIP1R, FAM193A, NUP210, EHMT1, RILPL1, XPO4, OST4, PCDHB4, SCIRT, CCPG1, PAK4, LRRC3-DT, ENSG00000230555, AC103769.1, SH3BP2, KDM5B, LOC124901619,
RBM44, RN7SKP92, ENSG00000273025, SEMA3C, SLC17A6, AL022315.1, STRADA, ESF1, MIR4458HG, ENSG00000269307, ZCCHC2, PLOD3, ENSG00000233499, NDUFB2-AS1, JTB, MST1, LRRC9, SCARNA18B, ZBTB22, PARD6B, MELTF, FNIP1, SLC44A1, AC010547.2, BBOX1,
UROD, KYAT3, ARG2, PRKCQ, ENSG00000255585, ENSG00000279412, MOGAT2, RBPJ, AC124067.4, ENSG00000197536, UGGT2, SNAPIN, TTLL10, RNU6-476P, FAM86HP, POLE2, PIBF1, SEMA3F-AS1, PUS3, TSNAX, FLG-AS1, C11orf97, FSBP, AC092140.2, CSGALNACT2,
SLC26A6, LINC00112, PTPRB, AC092265.1, MAD2L1, RPTOR, ENSG00000236939, ANAPC1, SUOX, ENSG00000279817, SWAP70, HMSD, POLDIP3, ENSG00000181097, SYNGAP1, ENSG00000228201, AMPD2, NR1H2, ZNF550, CLDND2, PCSK5, AC117383.1, ATG14, NT5M, G2E3,
AC124784.1, ZNF618, ZNF397, SMIM30, ENSG00000236017, DISP1, MIR6871, ENSG00000236848, EIF3B, MYOM1, PTPN3, AL121906.1, AC068205.1, FAM24B, MIER2, EXOC3L4, TBX20, ENSG00000256377, NCBP2AS2, TUBA1A, OCIAD1-AS1, KAZALD1-DT, MED27, COX17, ATP1A2,
ZFAND6, SUV39H2, DGKD, AP005329.3, ENSG00000258404, BEND5, RNU4-81P, DSCAML1, ENSG00000231770, TMEM203, ENSG00000270896, PCOLCE-AS1, KHDRBS1, EPHA5-AS1, GPR137C, PDLIM1, IGF2, ENSG00000196826, SRSF7, CORO1B, ENSG00000204529, PHF8, ECM2, WDR64, EHD4,
SGK2, AL390860.1, RPL34P29, FZR1, SSBP2, USP46-DT, DDX59, FUBP3, MIRLET7IHG, CLK1, RNVU1-18, ARF1, MRPL14, FGD6, PTPDC1, SCARNA16, GLRX5, GCLC, PGBD5, MROH6, PPFIBP1, ZC3H7B, PHYHIP, SLC13A5, APBA2,
POLR2H, ATRAID, CYSRT1, ENSG00000256721, GLIPR2, LRRC23, CT75, GNA13, SSH2, ZAR1L, TMEM243, ENSG00000259970, H3-3B, ORC4, APC, DNAJA3, GCFC2, DGCR6L, SERP1, USP40, ENSG00000277112, PIM1, ENSG00000232920, ENSG00000269516, OPRK1,
NUDCD2, PTBP1, ERBB2, ZNF793, MAP4K3-DT, PDZD2, RN7SL420P, ENSG00000248340, ENSG00000259910, ACO2, LOC100286962, CORO7-PAM16, ENSG00000267658, P2RX4, OPHN1, ZEB1-AS1, NBPF15, ARHGEF2-AS2, ADAMTS15, SNTB1, DEF6, LCOR, ABCC10, ENSG00000283219, SORD,
CNPY1, RPL34P12, AARD, ENSG00000253264, LOC105377134, PLEKHA8P1, SNORA16A, GRM8, SOAT1, NDUFA13, FRYL, MCM3AP-AS1, PTGFRN, EPC1, CCDC24, PACS1, POFUT2, SMCO4, IDH1, AC010336.1, RPL27P10, NKTR, RNA5SP144, L3MBTL1, ENSG00000270344,
GHR, GLUD1P2, NUDT18, NOP16, GTPBP3, POFUT1, SCO1, ING5, SLC35F3, ENSG00000269749, CERK, C1orf220, SH3BGR, CATSPER1, NPHP3, MDP1, MCC, FUT3, LHFPL5, MIR4470, SLC30A5, UFD1-AS1, MTDH, PRKAA1, IDI1,
GADD45G, AL158152.2, CCDC107, RN7SL832P, AC011455.1, AC131956.2, ENSG00000225138, AP001596.1, RPL13P6, ENSG00000226756, ENSG00000230310, LAMB4, CKMT2-AS1, KIF6, NOB1, SHOC2, AC097639.1, LRRC8C-DT, ENSG00000271474, MIR6745, AC006960.3, PICK1, PCED1A, GATA4, ENSG00000261094,
DPP10-AS1, AL132857.1, TARDBP, TRMT1L, Z97353.2, GPA33, RCE1, EPHA3, PAFAH1B2, ENSG00000205534, BRSK1, ZFPL1, ENSG00000270244, EVC, SLC33A2, KIF16B, NPM1, PDCD6IP, AC244517.11, SNORD114-21, AC002310.2, ANKRD49, CISD1, AKR1E2, ENSG00000260806,
ENSG00000278694, ST6GALNAC6, STARD3NL, AC012065.1, RNU6-1322P, ENSG00000227509, TFG, SRRM2-AS1, ENSG00000236936, CCNG1P1, ENSG00000272931, TOE1, SRSF9, GPHN, ARID3B, GGCT, SLC28A2, ENSG00000280020, ENSG00000254949, AC084082.1, SELENOT, ENSG00000228288, KASH5, ABHD8, ENSG00000214283,
RAP1GAP2, JUN, IRAG1, ATP5MC2, LINC01732, TFB1M, ENSG00000258993, NANOS3, AC010531.7, ARHGEF1, MYLK, HIGD2B, ENSG00000280187, HEXIM2-AS2, ZNF354C, ENSG00000169075, C17orf114, YAE1, BTNL8, TRIM7, ACSM3, SLC9B1, FANCM, MAHAC, NET1,
RPS4XP10, NLE1, UNC5CL, ENSG00000272692, ENSG00000251079, PHKA2, ENSG00000228161, DAAM1, CNTD1, IER5, AGT, XKR7, LINC00687, AC024560.1, LY96, COLEC11, ALOX5AP, SNORD17, PRR4, ANXA9, LOC124904613, IL17REL, NYAP1, ENSG00000244571, RNU6-1034P,
SLC26A1, PUS7L, UNC5B, AXDND1, KCTD15, STAG3L5P, LOC100420746, AL031674.1, ENSG00000260093, SMARCA5, ENSG00000273763, NBPF9, CHURC1, ENSG00000234784, AC026391.1, SGK3, SEPHS1, RPL17P25, MIR576, ENSG00000132204, PLCB4, KIF20A, KCNJ5, HSF4, LOC124900227,
FLOT2, ENSG00000271511, LAP3, AL009181.1, AL353801.1, ENSG00000256271, ENSG00000228624, ENSG00000283151, AL592424.1, CPAMD8, SEMA5B, SMIM7, IL6R-AS1, CYREN, SCAP, SLC7A2, AL928921.1, H2BC3, MIR342, SH2D3A, GRHL2, AC063962.1, BCDIN3D, BCL7C, RNF122,
NNMT, BAIAP3, HTR1E, AL365356.4, MRPL19, FN3K, AC005229.4, ENSG00000259265, IARS1, TTLL11, OCLN, CTNNBIP1, FBXO46, AC239800.2, PELO-AS1, N4BP2L1, SMARCC1, TMEM198, GLI1, DOT1L-AS1, TRAV27, TECRL, APLP1, RRM1, ENSG00000249898,
PANX1, LIMCH1, LOC124900350, ZFX, PARM1, ENSG00000250159, LGALS9C, NUP88, TRIM13, GSE1, RN7SL211P, CHMP4C, NECTIN2, GOLGA4-AS1, MT-TW, ENSG00000188185, HS2ST1, ARL14EP, LINC00881, ACTN1, PLOD1, HNRNPLL, RB1, AL135999.3, RND2,
TMCC2, GAS1, HECA, MED8, PPM1J, HES6, KBTBD4, AMFR, CFAP36, ENSG00000213608, ENSG00000261832, RAB18, ITGAV, ARHGEF40, ZBTB6, ENSG00000227014, RNF212B, E2F3-IT1, PLEKHA3, AC007557.1, TAS1R1, AC093512.1, LOC105372165, LINC02742, ADD1,
LCA5L, POLRMT, SOS1, CLIP2, ENSG00000272967, RNF169, LOC100132834, LINC02728, AC004233.1, SRR, GUSBP2, UQCRC1, MPPE1, CNRIP1, ENSG00000177418, RHOC, ENSG00000280354, NFATC4, USP24, OR51N1P, MANEA, NUDT13, ABCE1, DPYSL2, IL20RB,
PHF13, IPO13, SFMBT1, CSMD2, AP006333.2, RIPK4, HSPBP1, SYTL4, RESP18, KCNIP2, ENSG00000249332, SPRING1, LOC124903629, TRIT1, FOXD3, SOCS2, ERP44, LINC02166, AP001172.2, ENSG00000256098, GFPT2, ETFB, TSNAX-DISC1, ACAD8, CDH17,
TNNT1, ZNF641, FRMPD1, ZNF7, IDH2, RNU1-38P, LRP11-AS1, ZNF622, UNC50, TNFRSF12A, AC105429.1, ENSG00000223546, SLC5A2, SETBP1-DT, ACP3, MIR30A, EHBP1L1, MIR3622B, TTLL5, VTRNA1-1, XTBD1, LYPD3, SIRT2, SEC24B-AS1, TNFRSF14,
LMBR1, TTC28-AS1, NPM3, SIRAL1, GRIK2, ZCRB1, CWF19L1, LRGUK, ZNF491, LDHB, PRDM1, ENSG00000275146, HSPB8, SEMA3G, KCNQ2, RNU2-25P, NEURL3, AC010487.3, ME1, LINC03051, AC003685.1, KCP, SNHG5, SERPINB5, ENSG00000275001,
CRHR1, AC004895.1, COX6CP14, ABHD16A, AL591503.1, AICDA, PRRT1, MRFAP1L1, ENSG00000226668, CAPN8, DAO, ALKBH8, GNG8, PDE7A, FZD6, ZFAND1, HS3ST3B1, ENSG00000183148, LFNG, CMC4, PABPC4, BCAT1, RDM1, SULF2, ENSG00000231856,
ASH2LP3, KDELR3, RNY1P9, AC009509.2, URI1, OASL, FAM53A, NXPH3, ENSG00000225760, GABRD, TNNI2, SLC17A8, AL355472.3, GUSBP5, LTBR, ENSG00000233780, ZNF613, BPNT2, TMEM267, AL445685.1, MAST1, PTCHD3, ARL13B, HLX-AS1, DNASE1L1,
ZNF839, CMIP, NRG4, ZNF44, RNF212, SUSD2, RNA5SP44, HYCC1, ENSG00000213355, EPB41L1, RUVBL1-AS1, CTTNBP2, DHFR, NKAIN1, PATL1-DT, BYSL, NSUN5, GPR17, LINC00460, GOSR1, AL451007.2, NIFK, ENSG00000228695, SLC9A4, PTGER1,
CALCP, ZNF528-AS1, THAP5, LINS1, SDC2, SDF2, MIR3926-2, ENSG00000234928, CYP27C1, BATF, FASN, HMGCR, LOC105370460, TAF11, RAP1A, TAP2, NUDT8, WDR33, ENSG00000244573, ATP5PO, CDR2, AL136164.4, NCR3LG1, VAT1L, RNY3P11,
ENSG00000280331, NAGS, HMBOX1, BRME1, CPOX, LINC01500, ACTR6, ZNF473, SMAD5, AL031848.2, POLG, SCUBE1, ENSG00000219993, COPS6, ARHGEF16, COX10, ENSG00000228839, SST, PI3, LOC100505942, FOXD1, ISG15, AC087749.2, NPRL3, NUDT16L1,
PLXDC2, ARHGAP21, RAB11A, ENSG00000228322, ENSG00000234688, ZHX1, UCP1, SMIM15, NT5DC2, CCNA2, MARCHF6, ENSG00000250195, GINM1, ENSG00000282206, LOC101927018, AL353803.2, ENSG00000234568, PNMA2, JPX, AC084018.2, BLOC1S2, RRS1-DT, CRYZL2P, SNRPD1, ENSG00000270413,
ST6GALNAC5, KDM2A, AL359182.1, ENSG00000253669, SHISAL2B, SH3BP5L, LAMTOR5-AS1, TAX1BP1-AS1, RN7SL333P, KLHL10, GALE, KCNJ4, DCTD, ENSG00000268364, AC139530.1, ZNF75A, GRWD1, ENSG00000279430, DSCC1, MIR101-2, KIZ, STAG2, ZNF92, LINC01128, KNSTRN,
BLVRB, ENSG00000257135, SDK2, TNK1, CBLL1-AS1, DCAF15, PLCD4, KRT24, CHTF8, WDFY1, DMPK, AC024270.3, MIR150, LINC02980, JMY, TMTC3, ADAM10, RPS13, EHD1, ZBTB8B, OSTF1, CDKN2D, POLR2F, ENSG00000245768, RRAGB,
LOC124901405, TSNAXIP1, LINC02620, EML4, AIMP2, XXYLT1, ENSG00000271443, MTND5P11, ENSG00000277108, ENSG00000278951, VTRNA1-2, CLCA2, ZBTB8A, KCNMB3, POLR2J4, ZNF688, CUL5, SLC12A7, LOC101929698, SMAD1, SMNP, ZNF37A, ATP11A, GON7, GPR63,
GLDC, RAB12, ENSG00000253660, STOML2, SLC22A15, GLTP, IGF2BP2, AL451085.1, STX4, AL627171.1, TMEM117, ANO7, SLC11A1, ENSG00000253429, LINC01700, SLCO4A1, TTLL8, UGT2B11-AS1, LYRM4, LINC01623, CDYL, WNT7B, NDC80, GTF2E2, NFATC2,
TMED3, GRTP1, RPL34P35, AC108868.2, ZNF48, EPIST, AC104695.4, OBSCN, SNORA44, CPEB4, ENSG00000237879, OR2T8, CEBPA, AL512274.1, NUDT9, PPP4R4, VPS35, CD2BP2, CORO6, CFAP73, MAGED2, ENSG00000267280, SSBP1, BRAP, DCLRE1B,
FNDC1-AS1, SH3D19, NCALD, ENSG00000267432, IL15RA, RNU6-1244P, ABHD17C, AVIL, CGGBP1, ZBTB38, MIR3187, HLTF, CFAP68, KCNS2, LOC124900245, PLA2G4E-AS1, ENSG00000226016, AC034102.6, USP42, GAMT, ENSG00000276302, SAMD10, STS, TNPO1, PRR5L,
ENSG00000219806, COMMD2, RN7SK, CATIP, GABRG3, RNF31, ENSG00000146147, LMCD1, PUS1, GLI2, LTO1, TMEM51, FABP6, MAP3K2, ENSG00000227141, ENSG00000261575, DNAI1, SMIM22, CTSB, TRPV2, PRM3, AC006299.1, ENSG00000234062, ENSG00000275981, SH3YL1,
ENSG00000282840, PLXNB2, ENSG00000260443, EI24, FBXL18, ABALON, TYMP, AC125613.1, WTIP, ACAD11, CYP17A1, SLC30A3, RNU6-317P, SOX21, MIR5191, NREPP1, AC008277.1, ENSG00000232504, DENND2C, ENSG00000272679, UFSP2, ENSG00000279930, ENSG00000248693, SRSF6, PCLO,
SSR4P1, BCAP29, AL353699.1, PNPLA6, UCKL1, PIGS, BCR, CSMD3, LGMN, ENSG00000283563, PPTC7, SVOP, LY6S-AS1, RTEL1-TNFRSF6B, TUBG1, WDR26, NECAB2, PHETA1, LMAN1, DENND10, TRAM2-AS1, DFFA, LOC375196, LINC02217, CFAP61,
PAXIP1-DT, TES, ENSG00000264138, ENSG00000267477, SHISA9, FLJ46284, CYGB, TMEM179, DIP2A, BMP4, KLHDC3, TVP23C-CDRT4, ZNF818P, CCDC183, YJU2, EIF2S3, MYO19, RASIP1, CHD1, ZNF230-DT, AC004839.2, LASP1, SMYD5, FAM234A, G6PC3,
RFX1, FMC1, CNIH4, CNTNAP2, RAI1, IGLV4-69, ENSG00000273654, CASC11, IGLVV-66, KDM7A, VAMP1, PRKD3-DT, EPS15-AS1, DLG3-AS1, H2AC6, ENSG00000223745, ENSG00000243280, ISYNA1, LINC03146, ENSG00000145979, CASC3, RABL3, LRP12, COL9A2, CD37,
PYGO1, ANKRD40, FAM78A, AP000936.1, HMGCL, GNAT3, NDOR1, AGAP2-AS1, PEX6, BAX, TEF, ECM1, MIR7-3HG, PCDHGA3, B4GAT1, ENSG00000247317, NMRAL2P, REL, ENSG00000259109, ENSG00000244346, TMCO6, WDR76, ENSG00000235910, NTRK2, ENSA,
SERPINA1, ETV2, VTI1A, KRT23, CORO7, ENSG00000259380, SPACA6, ARFIP1, H2AC20, PCTP, ENSG00000258446, MIR6088, LUZP1, CCL20, CAV1, MTAP, BARHL1, RFX5-AS1, FO704657.1, SLC9A1, RDX, SNCAIP, CST5, POLE4P1, AL138749.1,
TNFSF14, C1QL3, NUP42, SCYL1, ZNF692-DT, LOC124909425, ALG5, RNF157-AS1, ENSG00000267640, GTF3C2-AS2, APOC2, TMEM259, FGF13, AC044839.2, ZNF79, CAPN11, ADI1, RPL7P12, ANAPC10, SUPT7L, ARMH3, AL390294.1, P3H4, HMCN1, MAML1,
ENSG00000255145, RRP15, POP4, ELAPOR2, AL358472.4, LOC105372710, ST3GAL6, ENSG00000232901, ADAM17, ENSG00000239500, LINC01511, ZSWIM2, ENSG00000233578, YBX1, ENSG00000264668, DOCK1, AMN1, ANKRD2, MYEF2, EHF, NDUFA10, PRIM2, LINC02756, ZDHHC12, LSG1,
GPS2, AC005540.1, KRT18P55, PGM5, ASF1A, MASTL, NEUROD4, ENSG00000279422, RTCA, ENSG00000243583, HIST1H3B, ENSG00000280104, ENSG00000255663, ENSG00000257252, GSTZ1, SMURF2, ENSG00000271216, SSR1, PCDH15, INTU, ZNF805, MDM2, AC009163.7, CTF1, SIDT2,
SELENOM, ANKRD29, AP000892.1, LOC102724877, CCDC6, TRIP10, TAX1BP1, IMPG1, DENND6B, MCM3AP, CCND1, MIR4669, PGAP1, CCR3, MSLN, ZNF625, RNF217-AS1, ZNRF2, KDELR1, PNMA3, VIL1, CIMIP4, ANKRA2, COG1, ENSG00000237620,
ENSG00000226196, SH3BGRL, RNF222, AP003059.2, RN7SL460P, POGZ, ENSG00000231920, STRIP1, MKX, ENSG00000236200, PARL, ENSG00000249255, SZRD1, PI4K2A, PPP1R13B, GABPB2, RNU6-1130P, CDC73, RNU6-409P, XRCC2, P4HA3-AS1, SLC7A11, FNDC5, CRYL1, RN7SL346P,
RNF152, WAPL, ROBO1, RUNDC1, SLC23A1, AC006441.1, ENSG00000251209, TMEM38B, AC010976.1, ENSG00000223458, MPHOSPH6, SSH3, ENSG00000250815, FHL3, ENSG00000236352, IQCC, RNU6-323P, LRRC59, CCNDBP1, RRAS2, MPO, RNY4P6, AC142472.1, ENSG00000255234, PRR29,
LSM14A, CCDC83, AC008914.1, NR2C1, RPS23P3, TMEM147-AS1, LINC02569, LINC00347, PI4KB, FOXO1B, MUC19, PROM2, HAGH, SLC24A5, AAMDC, HCRTR2, ENSG00000277544, LINC01923, POLE, SNCA, ENSG00000267059, RHOBTB2, UBA6, ANKRD34B, XPC,
SCYL2P1, MBOAT4, ARMC2, LOC105371899, ARMC3, S100A11, LOC124901990, DDX5, ENSG00000283553, MROH8, CSNK1E, ENSG00000280426, GPR157, SULT1C4, RPS7, NUP155, INTS1, TGFB3, EPHA1, GAPDHP16, FAM225A, DHRS4L2, LOC105372990, KIAA2013, PLAAT5,
PLEKHA4, HES1, FBXO2, LINC01255, THRSP, LIN28B-AS1, COMMD4, MTCL1, AC022382.1, LOC100419318, ESR2, NT5C2, ENSG00000283214, TMEM60, MIR1343, NOC2LP1, VN1R90P, YIF1B, LINC00636, BTG3, ENSG00000230450, MIR548H2, PXN-AS1, C1QBP, ZNF292,
LINC01391, LRRTM1, ENSG00000252192, SLC2A1-DT, RAB3C, TTC23L, AP000894.3, TMEM170A, BRICD5, NOP14, RIN1, AC113192.3, C9orf85, CEP120, GLIS2-AS1, AIFM1, TCAIM, YOD1, VDAC2, PPP1R12C, AC010327.5, BX005266.1, RHPN1, RPS20, ZNF638,
AP002815.1, ENSG00000230641, RNF113A, GREM1, ENSG00000272969, RARS1, MAP3K21, AC083880.1, EEFSEC, WHRN, ENSG00000237301, SEL1L, CCL3-AS1, POM121L2, DNM2, ENSG00000279257, ENSG00000278991, EIF2B1, ENSG00000255835, FXYD5, HMGA2-AS1, LINC01336, TSTD1, ETV7, CDH23,
SNORD26, DPY30, AC005225.2, FBXO10, MRPL30, SPIDR, PTS, SNORD54, ANKHD1-EIF4EBP3, CLIC3, TM4SF1, LINC02731, AC020931.1, MYO9A, ENSG00000178458, ZBED8, CDC42BPA, ADRA2C, MRPS34, TWF2-DT, FIBP, HOMER2, SELENOF, LINC00868, CEP295,
RNA5SP129, AC005288.1, LOC100128548, IL16, CST9, MIR3651, NR5A2, ENSG00000204403, LOC105370921, HIF1AN, HPS4, PSMC1P4, LINC02545, HOXC13-AS, SUPT4H1, ENSG00000237637, ENSG00000231187, SMNDC1, ENSG00000255513, RAB3IP-DT, PDLIM3, AL031710.2, SCGB1C2, PON1, XPR1,
NOD1, MED22, KRABD2, UBE2L5, MFSD12, ZNF594-DT, VTN, UBL7, ENSG00000258082, C19orf44, ALOX12P2, EHHADH, ENSG00000227038, KLHDC8A, GLRX2, USP19, CSK, EPN2, GMFB, CFAP43, ENSG00000253320, AC010997.2, PHC3, MIR4673, LINC01605,
LRP3, AL133481.1, ZDHHC5, PLSCR5-AS1, ENSG00000279884, PLSCR4, OR11K2P, SRFBP1, ZFP30, H4C1, AP001625.2, S100A13, WDHD1, CDK20, SLC6A13, DCP2, SYNE3-AS1, ERMP1, GNL3L, MIOX, EXD3, COL1A1, SENP1, HLA-DOB, STK17A,
THRB, C21orf58, TNRC6B, TSPO, SDHAF4, ZNF436-AS1, ENSG00000270317, RPL18P11, AC027801.1, ZMYM3, KIAA0232, ZNF224, UCK1, DCAF8, ENSG00000254314, MTREX, ERLIN1, AL592148.3, MT-CYB, PPP1R11, ENSG00000279029, TSEN15, ENSG00000269755, WWOX, MCM8,
IGSF11, TMEM184B, ISY1, SEM1, IFT20, P2RY8, CKS2, EID2, ENSG00000259595, AC015871.4, ACBD4, IL7, IMPDH1P10, MT-ND3, SAT1, AL133343.1, SAMD4B, AC010504.1, SUGT1P1, PPP1CB, MIR205HG, CCDC142, MIR1289-1, ENSG00000242759, EZH1,
LOC105371090, BROX, ENSG00000256898, ZNF571-AS1, LGR4, LINC01762, DUBR, ENSG00000262801, TST, ENSG00000266959, MPRIP, ZNF687-AS1, AC051619.6, DIRAS2, LOC124901861, SOX2-OT, JAGN1, ZNF652-AS1, SERPINE2, EIF4A1, LINC00710, ITPA, TTL, ENSG00000234685, EOLA1-DT,
RAB1B, SLCO1C1, RN7SL736P, PIK3CA, SLC25A43, ENSG00000271616, JAK1, AC011840.3, ENSG00000265257, EEF1DP5, UGT1A11P, AC129915.3, HARS2, AL356441.1, AL513211.1, YIPF7, ENSG00000231207, DSC2, MALAT1, AC007114.2, SQSTM1, MIR3663, ZNF284, AC114730.1, AVL9,
OTUD4, ENSG00000215464, SPMIP4, ZC3H18, ENSG00000227398, STPG4, CTTNBP2NL, MMP15, ENSG00000260657, ENSG00000258527, OLR1, ZNF45, PCDHB7, RPL17-C18orf32, LOC101928053, SPATC1L, BHLHE22, GRHL3, SAAL1, BMPER, H2AZ1, ZNF488, FKBP10, GMFG, PLIN2,
ENSG00000265758, ENSG00000279135, DHCR7-DT, LOC101927609, BCL7A, KCNC4-DT, ENSG00000281760, AUNIP, GPR158, TRAM2, SEPTIN7P9, HRH3, ENTPD5, TM9SF3, ENSG00000197912, CLMAT3, GIPC1, EID2B, TRAV41, ENSG00000255432, RPSAP45, SEC14L1, LOC100506224, POLI, PGD,
FBXL7, ZNF563, TIMP3, CDS2, ENSG00000235280, ENSG00000224476, MIR23B, DPY19L2P1, C21orf91, SMG7-AS1, RNASE2, PEG10, NDUFA5, AZGP1P2, CEBPB-AS1, AXL, SLC22A16, GJD2, HPX, TMX2, ENSG00000249240, MT1G, SPATA24, POPDC1, ENSG00000235857,
SLC16A7, PDXK, RAB35-AS1, ZNF429, GVINP1, AP001178.1, AL136361.1, H2BC6, C13orf46, ASIC4, CNOT3, ATP1A3, STUM, ENSG00000260899, RNU7-45P, MUC13, ANKRD31, GFER, ANAPC7, ARHGEF4, SNORD5, AL603832.1, LONP1, SETBP1, TMEM47,
ATP6V0D2, UEVLD, PIGF, RHOQ, FANCI, LENG8-AS1, PLXND1, TLNRD1, AC245041.2, MEPCE, HBP1, TNKS, SF3B2, RN7SL764P, SPART, AC093911.1, SLC25A15, OR2F1, SDCBP, ENSG00000228340, TRIM11-AS1, FGGY, MRPL54, COX16P1, Z82214.1,
AC096920.1, AC122719.2, MIR548Z, DDX39B-AS1, DENND1B, COMMD3-BMI1, FH, EN1, ENSG00000255872, APOL2, ADAMTS7, ENSG00000254063, RNU6-2, DENND6A, ENSG00000255292, AC131235.3, GNAQ, RBM15, FRS3, GMPR2, SMG1P1, CHID1, HINT1, RNF126, SNHG16,
ENSG00000244265, IP6K2, ENSG00000254593, TDG, TUG1, KLK4, NRG2, IGLVVII-41-1, TMED9, GPR107, ZAP70, NPB, ENSG00000267261, ARID5A, AC004223.2, VPS36, RALGDS, ETAA1, FDX2, RNU6-9, HOMER3, FAM157A, AC116348.3, AP000769.2, USP37,
AGBL2, ELF3, MCRIP1, CRPPA, ZNF385A, AC090193.1, DDX28, HP1BP3, ENSG00000279306, FAM222A-AS1, AC091979.2, DCTN1, MUSK, RN7SL484P, ENSG00000248884, AP005273.1, UBOX5, AJAP1, LOC112268276, FSD1L, ABCA4, ENSG00000243501, ENSG00000248293, MLXIP, COL28A1,
GUSBP11, KRT18P3, CEP76, SLX9, OGFOD2, CEP70, PACRGL, PLEKHG1, SERPINA10, ENSG00000260352, NMT1, ENSG00000235514, TTBK2, SMN2, ENSG00000279672, TCHP, FAM66C, ANGPTL6, CPNE9, PPP1R14B-AS1, ENSG00000267174, H1-5, ISOC2, SYT7, ACBD7,
STX7, ARMC8, MRTFA, AC092120.1, AKTIP, RNVU1-14, ENSG00000215124, CAPG, HACD3, RP1, ENSG00000263873, MIR148B, TAFA4, MIR4536-1, GLI3, CHMP3-AS1, PAFAH2, MYH7, CENPE, KILH, KCNK5, ENSG00000260282, MYOF, ENSG00000283263, ACSS3,
LINC02897, ENSG00000238287, IGLV3-32, SCUBE2, BTN3A2, AC091212.1, CUL4A, ANKFY1, PRKACB, NR1I3, AC245052.1, PRKD2, RN7SL326P, RNU6-170P, CTR9, TNIP1, ENSG00000283430, FNDC10, ANO3, PPRC1, SDHAP3, HPS5, ACOX3, UHRF2, ENSG00000275645,
LPAR6, GAS6, GTF3C4, TLCD3A, DGKB, TNNT3, ENSG00000283635, SNX10, EIF4BP2, EFNB3, OGFRL1, MAN2C1, LENG9, PIK3R3, TXK, CAPNS1, AC008115.3, SNRPB, ENSG00000236333, IL5, EPRS1, DKFZP434A062, LOC388248, ENSG00000232743, HOXA5,
AC002310.4, RNU6ATAC28P, LOC105372435, ACVR2A, HSF2, AC020910.5, TCF7L1-IT1, ENSG00000214289, TRPC6, CAPS2, SHISA8, ENSG00000230807, C1orf53, XRCC3, SSB, ENSG00000270987, ENSG00000250698, ZNF365, ENSG00000164053, AC098850.2, RASGEF1B, CD2, ARL8A, LINC01819, RGS20,
RNU6-1161P, WDR91, IAH1, ENSG00000280110, PPID, ENSG00000258851, C8orf34-AS1, DUSP29, JARID2, BRF2, UTS2B, GLIS2, ENSG00000282836, WEE1, AC011445.2, CD28, LINC02739, KCND3, TYW1B, DENR, LOC102723834, WNK2, ENSG00000255339, KCNIP3, ENSG00000245281,
PIP5KL1, ENSG00000268750, ITIH3, ENSG00000258982, AC120036.4, PPFIBP2, CRYM, ENSG00000237265, SETD6, TEDC1, DCAF16, PLP2, PSTPIP2, CRISPLD2, RPP25L, CCNB2, ENSG00000264589, PRAME-AS, AC068473.5, BRCA2, ADSS1, NACC1, TXLNA, USP32, GORASP2,
RPS27A, SPTLC1, RPS24, TMEM52, CKLF-CMTM1, SAP30-DT, NDUFS3, AC005625.1, SPATA31D2P, AC126755.3, GTF2H3, ENSG00000236603, ENSG00000232412, TSLIG1, TRA2B, LSM6, PKNOX2-DT, INTS5, GNRHR2, GMEB1, PTRH2, AC084125.1, MDH1, TSN, WWTR1-AS1,
ENSG00000266283, TUT7, PRELID3BP5, ENSG00000225039, APOL3, NEDD8, ZNF841, C11orf58, SRRM1, ENSG00000272135, NECTIN3, GOSR2, TPP2, TIAM2, ENSG00000241146, PYCR3, SFXN3, MIR4531, NDUFA6-DT, CYP46A1, TRMO, ENSG00000283549, TMEM161B-DT, DIPK2A, ZFP82,
ENOX1, AC022509.4, LRP10, LINC01140, NACC2, SETP11, TBL2, ODAD1, ARFRP1, ZFP14, ENSG00000275069, HMGB2, RTN3, F7, TMEM74B, NDUFV1, RBM15B, SACK1G, C14orf119, ZNF442, POFUT3, MIR603, KLHL25P1, EFCAB6, HSD17B4,
INPPL1, TRIAP1, PDZD4, TRMT5, MAEA, ORC3, PIGM, LOC389199, ATAD3A, POP5, LRP1, PAOX, ENSG00000262728, TRAPPC9, TPRKB, XRRA1, PTPN23, TOR4A, RPL29P35, TRIM24, AC133919.2, CCNB3, SNORC, TCF7L1, TNRC6C,
FNBP1L, TSLIG3C, CSTB, LRRIQ3, TEX30, HIP1, EPDR1, ARHGAP25, AC112693.1, TMEM63B, SHROOM2, KATNAL1, BCL2L1, MARCHF11, AQP3, GDF5, GTF2A1-AS1, SYNJ1, TRAF7, FERMT3, SYDE1, EEIG1, COL6A4P1, ENSG00000233275, WNT9B,
HPN, SEC16A, G6PC1, ENSG00000181222, MIR6860, NSUN6, SYNRG, SRA1, GARNL3, ZMAT5, AC138393.3, CLDN8, CKAP2LP1, PPP1R3B, CCDC7, MAF1, FARP1, ENSG00000229609, STPG2, CREG1, FAM219A, STOML1, CFAP44, SIL1, TRABD,
PLS1, SYMPK, STARD7, SMPD1, AC084781.2, CFAP298-TCP10L, PIAS2, SLC25A24, METAP2, SLC71A2, SLC35B3, BSN-DT, P4HA1, AC068675.1, AQP10, BLTP1, BBOX1-AS1, NCKAP5, SH2B2, HDAC1, ENSG00000218363, TCTN1, AC009133.2, LOC100130612, ACTL6B,
RIMS1, PTAFR, ENSG00000231793, AC087521.3, OR6E1P, AC009088.3, ENSG00000237054, CHFR, GOLIM4, RRP9, DPF1, RPL30P9, ST6GALNAC2, MIR3195, USP7-AS1, PLA2G4E, TDRP, LOC101928516, LOC101927269, TNFRSF9, ENSG00000243479, PIN4, RNU6-254P, MIR1470, TNKS2,
TESC, ARL1, RNU6-1299P, ZNF132, LOC115308161, RPS21-DT, DDX46, CHST12, AL451137.2, SERPINB7, IRF2-DT, FKBP15, WDFY3, AC093904.1, LOC105375844, ANGPTL8, PTPRS, MEMO1P4, LRRC71, TUBA1C, LINC01668, RICTOR, TAF6, CD22, ADGRG7,
DGLUCY, HOXB3, ENSG00000258017, SUMO2P19, CPAP, GBA1LP, RHOBTB2-AS1, ELMOD3, TOMM7, PPA1, AOPEP, CIB2, AC021733.2, SRCAP-AS1, WDR5B-DT, MTRF1L, POLD3, KPNA5, LINC01089, MAPT, CCDC146, UBE2E1, EVA1B, TNFSF18, TAF5,
PRDM6, RPL4P6, ENSG00000224459, ATP5F1E, NUDT3, AC011481.1, RNU4-41P, PHTF1, GOLGA4, RPS21, CPEB3, CCP110, ENSG00000258591, CALML4, POLDIP2, LOC101929106, C3orf18, AC145207.7, SLC39A14, PSMD4, ENSG00000254065, ZNF70, ENSG00000279221, SLC25A48, LOC124905258,
KIF25, FZD1, STX3, WDPCP, TLDC2, MORN2, ENSG00000283299, ARHGAP35, ENSG00000260213, RPL3L, AC074044.1, RPS2P47, TRGV4, DRC2, ENSG00000273167, DPY19L1, CDC6, AC092112.1, ENSG00000254271, STMND1, ENSG00000253535, ULBP2, ENSG00000249572, CGREF1, CRTC2,
C2orf78, SETD3, CARNMT1, CCDC190, DTWD1, MAP3K1, NHSL2, RABAC1, PPP2R2D, LRP2BP, ENSG00000279122, ENSG00000235501, ADAM11, ENSG00000173366, CTHRC1, AC135279.4, ENSG00000255968, BOD1, RBIS, TENM2, TM6SF2, AL020997.2, ENSG00000260828, ENSG00000281501, HAPSTR1,
LINC01121, ENSG00000270761, BCAT2, RN7SKP241, ENSG00000226819, ENSG00000228737, FAM199X, DDIT4L, SNORA74C-1, MVK, AL021707.8, BBC3, ENSG00000233081, DPH1, ATP8B1-AS1, GDNF, DDN-AS1, SMCO3, GPR20, ZNF823, PIK3CB, LOC124907978, SIVA1, ZC3H4, BEGAIN,
JDP2, POLG-DT, RNU6-1023P, ZSWIM9, CYP4F11, JPT1, CBX2, ENSG00000270868, CLDN16, LYPLAL1, OXER1, FICD, AC005256.1, ENSG00000237000, CLDN10-AS1, ST7-AS1, FSTL5, ENSG00000267395, RNVU1-2A, KCNIP1-OT1, ENSG00000283390, LOC124900322, SLC22A5, ACADL, ENSG00000278986,
LINC00261, ENSG00000229892, ZSWIM3, ENSG00000224142, RNU6-1, RIBC2, ENSG00000259899, ZNF497, TCTA, HELB, TXNRD3, TRBV12-4, LRP1B, CRHR2, UBE2M, ETHE1, APPBP2, AC008592.2, MRPS33, ENSG00000237074, RANBP9, PAX6, CENPS-CORT, ENSG00000260209, COL4A5,
L3MBTL3, DGKG, LAPTM4B, NUTF2, ENSG00000258677, LCK, CD1D, SULT1A1, EFNA2, TNPO2, UBE2L3, FUS, LSM11, LINC02028, NMU, ENSG00000226193, ENSG00000253720, SFTA2, TRAM1L1, RGN, CHUK, SNRPA1-DT, THAP7, SS18, ULK4,
TMC5-AS1, AP4S1, BBS9, MT-TL1, MCUR1, NMT2, ENSG00000226133, LOC102723324, KMT2E, GFPT1, ARSA, AL391497.1, SPRTN, LINC01716, ENSG00000278909, ANKRD13B, CRB1, ENSG00000237775, SP2, PINK1, ATP5MF, BLTP2, AFMID, AC127522.1, ZSCAN2,
RHBDF2, BASP1, LOC124903956, FBXO9, GRIK4, SCML4, MKKS, B3GAT3, EXOC8, AP001269.4, TRPC4, LRRC74B, OTUB2, RABGEF1, CIP2A, F11R, NR2C2, MIPEP, ENSG00000245750, AC034206.1, ENSG00000205414, RNU6-559P, PLXNA3, PCSK1, NUMBL,
ENSG00000242387, RHBDF1, AC008667.4, AOC3, ENSG00000226523, AC104662.2, HES4, PDLIM7, LOC124902860, DDT, ENSG00000271741, AIP, ALPG, AC008763.1, KDM1A, ENPP3, LINC01679, PLCB3, KLF2-DT, RPS18P3, SFRP5, ENSG00000234350, CACNA2D1, RPS11P2, MANEA-DT,
EP400, EMSY-DT, GPSM3, DNAJC19, TMED1, TTC21B, CEBPB, FIP1L1, BAZ2A, PSME4, TMED4, ENSG00000237704, ENSG00000270604, TOP6BL, TPGS2, CCDC191, LINC00323, TOR1AIP2, C19orf12, CEP350, TMIGD3, ZNF322, RHBDD2, EIF4E, SLC13A3,
DMC1, MPLKIP, POLR2E, ENSG00000259498, ENSG00000278013, ACSF3, ENSG00000277072, ENSG00000224566, SLFNL1-AS1, TXNDC12, XPO7, ENSG00000255606, MRPL36, AC024575.1, GRSF1, TFEC, AC068014.1, CFL1, DCTPP1, TMEM178B, ENSG00000231525, XIST, RNU6-1079P, ZNF283, KDM3A,
ISLR2, CDH18, UPK3B, TWF2, NADK, SNAPC3, ENSG00000251131, AMER1, LOC101929270, SCLT1, MBD3L1, LSM4, LRIG2, MIR5702, RNU6-1257P, KLHL35, ENSG00000272384, AF124730.1, TOR1A, AC002368.1, GLYATL2, ALKBH1, EIF3M, AC022146.2, MIR210,
RBBP6, PANX2, TBC1D16, ZNF277, ENSG00000227492, ENSG00000240006, GOLGA3, CSE1L, C9orf163, ENSG00000256681, ENSG00000283000, CDYL-AS1, KCMF1, CAPN1, IQCH-AS1, LOC283299, ATOSB, ENSG00000229931, PSMA4, SH3TC1, TSPAN31, PRR3, CAMKK1, CDIN1, MRPS25,
PWP2, TBC1D19, KIAA0408, ENSG00000226644, ENSG00000242073, SPATA13, CBFA2T3, ASH1L, APOBEC3B, CXCL3, ENSG00000258529, RSBN1L, GARIN1B, IZUMO1, PNMA1, FGFR3P4, ANKRD39, COPS3, EFHB, LOC124900268, RUNX2, SAP130, G3BP1, ENSG00000221990, GABRE,
PALS1, ZBED1, NOL7, PEX11B, RNA5SP463, TUSC1, H3C9P, EIF1AX, GGCX, UBE2R2, CTSH, ARHGAP5, PES1, DSP-AS1, PCED1B, CEACAM7, SAV1, TSPAN13, TCHHL1, ZPR1, SERPINF1, ENSG00000277460, IFFO1, LITAFD, DYRK3-AS1,
ENSG00000237945, LOC124900442, CFAP54, SCARA5, CMPK2, TAF1B, ZNF675, AC007686.3, WDR93, TTC6, AGTPBP1, ENSG00000248668, FTSJ1, AC027307.1, ENSG00000256083, SMARCC2, MAPKAPK5, TRAV8-3, EFR3B, LOC107985535, ZNF33A, LRFN5, ENSG00000233028, AP3S1, TTC41P,
MTFR1, ENSG00000249846, ALDH6A1, AC099681.2, BRD8, DBF4B, ENSG00000120709, ENSG00000255552, QDPR, SCMH1, EEF2KMT, CD81-AS1, TMEM181, H2BC11, HPF1, SPECC1L-ADORA2A, ENSG00000133961, LINC02652, CACNB4, VPS35L, PARP11-AS1, ST3GAL5, MIR425, WDR48, METTL8,
LPCAT3, ENSG00000237920, ABCA15P, ENSG00000172014, LOC124904546, DACT3-AS1, LOC101929305, AKAP1, PRKACA, RN7SL549P, AC073263.1, ERMN, ADNP-AS1, ENSG00000232352, ARTN, TOM1L2, PTPN4, SFXN4, FRMD8, MYO5A, MIR4773-2, CDKN1C, LINC00474, CCND3, FAM131A,
PNN-AS1, MASP1, RBM8A, LYNX1, SEPSECS, TBC1D31, MIR1302-3, SACM1L, LOC730668, MPP2, TFAP4, FAM50A, TMA7, TMEM107, SF3B6, BCAR4, FAM168B, ENSG00000267166, SEZ6, KRTAP3-4P, CTNNA1, GTF2B, MVB12A, RN7SL266P, RAD51B,
TNFRSF21, GPM6B, ENSG00000252211, PLA2G7, COL23A1, LINC01956, C6orf132, RNU6-1067P, CCDC13, POGLUT1, EFNA4-EFNA3, SLC2A10, SPOCK1, LOC124903031, AKIP1, PKD2, MUTYH, WRNIP1, ANKRD55-AS1, L34079.3, AF111167.1, AC015819.2, RSRP1, SAMD15, FGF14,
AC010883.1, OVGP1, XYLT2, AP5S1, CHST11, INIP, CLEC12B, TRIM64C, AC064836.2, TGILR, RABGGTB, EEPD1, SMO, ZNF780A, IL1RN, CHCT1, NRF1, DROSHA, AC010761.2, E2F1, EPG5, ATP5MFP2, TEN1-CDK3, HDAC7, ENSG00000258876,
GPR19, PPT2-EGFL8, RC3H1-DT, PVT1, CLTCL1, DIMT1, ENSG00000262583, LOC105372295, SP3, RBKS, NDUFV1-DT, BPIFB2, ENSG00000229938, ST8SIA1, PARP16, LINC02516, MT-RNR1, ENSG00000260618, LINC01877, AP001970.1, ANG, RAB27A, RECQL4, MYO7A, ENSG00000248727

Factor: GATAD2A (GATA zinc finger domain containing 2A)
